Organism: Rattus norvegicus
Source: Gene Ontology annotations
Aspect: biological process
Evidence codes: IBA biological aspect of ancestor; IEA electronic annotation; ISO sequence orthology; ISS sequence or structural similarity

Genes annotated directly (4):
- Peli1 (pellino E3 ubiquitin protein ligase 1): acts upstream of or within, ISO
- Wdfy1 (WD repeat and FYVE domain containing 1): involved in, IBA; IEA; ISO
- Ninj1 (ninjurin 1): involved in, ISS; ISO
- Cd14 (CD14 molecule): involved in, ISS; IEA; ISO

Genes annotated directly: involved in, IEA; ISO (4):
Lyn F2rl1 Ifi35 Znrf1

Genes annotated directly: involved in, ISO (10):
- Ticam2 (TIR domain containing adaptor molecule 2)
- Hmgb1 (high mobility group box 1)
- Ptpn22 (protein tyrosine phosphatase, non-receptor type 22)
- Cd36l1 (CD36 molecule like 1)
- Ltf (lactotransferrin)
- Cd36 (CD36 molecule)
- LOC134486712 (platelet glycoprotein 4-like)
- Nr1h3 (nuclear receptor subfamily 1, group H, member 3)
- Tirap (TIR domain containing adaptor protein)
- Lbp (lipopolysaccharide binding protein)

GO term: positive regulation of toll-like receptor 4 signaling pathway
Any process that activates or increases the frequency, rate, or extent of toll-like receptor 4 signaling pathway.
Identifier: GO:0034145
Synonyms: positive regulation of TLR4 signaling pathway; positive regulation of toll-like receptor 4 signalling pathway
Parent terms: is a regulation of toll-like receptor 4 signaling pathway; is a positive regulation of pattern recognition receptor signaling pathway
Regulates: positively regulates toll-like receptor 4 signaling pathway
